myosin II complex
Homo sapiens, miEAA, miRPathDB GO Cellular component mature

microRNAs (4):
- hsa-miR-23a-3p
- hsa-miR-4747-5p
- hsa-miR-5196-5p
- hsa-miR-6782-5p
